# Primary motor area, Layer 6a

Organism: Mus musculus (genes given as human orthologs)
Source: Harmonizome dataset Allen Brain Atlas Adult Mouse Brain Tissue Gene Expression Profiles
Set type: tissue
Association: gene-tissue associations by differential expression of gene across tissues
Measurement: gene expression by in situ hybridization

High expression (464):
RGS13, TNPO2, SPATA31F1, MRPL38, C6orf163, CEND1, MLF2, CDK1, EID2, CYFIP2, LPCAT4, MELK, TFEC, C17orf67, COMMD2, DUSP3, ADGRL1, ZNF260, AFP, RNF8, OR7A17, ATP6V1D, DCLRE1C, NOPCHAP1, PCNP,
RAB39B, UQCC4, ZNF668, HAGH, ZNF471, SRPX, TBC1D30, CDIPT, VCL, SELE, CLDN14, DMGDH, CYP27B1, AMDHD1, PCNX2, GGPS1, EPHB6, MTERF2, CHN1, GIPC1, SLC24A2, NUDT19, MYL4, MAGEB5, OR10J5,
PIK3R2, RAD52, SWSAP1, RNF126, SMYD5, MLLT3, GFRA2, SMIM7, LIN7B, PPME1, GK5, LY6G5C, OIP5, SMAP1, FPR2, MRPL48, PYROXD2, ARPP19, CHIT1, TUBGCP6, MMP17, UBE2E2, MTERF1, ANTXRL, ANGEL1,
VMO1, TRIM23, GRK6, MLYCD, ZFAND1, ECD, TFEB, SNAP25, CADM2, SGTB, HMMR, TMEFF1, SPG7, ABCD2, BRSK2, NLGN1, TEX28, H1-3, ZNF143, GINS1, OXSM, SV2B, FHOD3, SCN1B, CGGBP1,
APBA2, PRADC1, RAP1GDS1, CREBBP, KIAA1549L, GBP3, GAPDH, TMEM45A, TTLL11, SLC39A10, TIMMDC1, CCK, ELP5, COLGALT2, MYO5A, SULF2, SHISA4, PRICKLE1, ADAM18, ARL16, PIN4, UBQLN4, CACNB4, FLJ22184, RPL27,
SLC16A7, ATP6V0C, C15orf40, CDKL3, DYRK2, C1orf50, KIF3B, DKKL1, GABRG2, INTS15, STAM, PTPN20, PFKP, SLITRK1, IL17RA, ALAS2, ZSCAN5B, WARS2, TRIM32, FHIP2B, ATF1, USP13, RAI1, SUSD5, R3HDM2,
POLR1F, ACVR1B, PGAM5, DPH1, ASAP2, AGBL4, YRDC, PPP1R21, ADAM15, MOB3C, LCLAT1, TTC9B, TSPAN5, ST6GALNAC6, PPP3R1, ELP6, TMEM63C, NCBP2, RTN4RL2, ABCB6, CORO1B, LACTB2, CBX6, HS3ST2, LY6E,
ZNF367, TMEM151A, VPS13A, TP53INP2, SSBP3, C1orf210, IER5, PRKAR1B, TMEM200A, RAB6B, DUSP14, DUSP7, RPAP3, PGAP1, ALG6, SLC17A5, PPP3CB, NANOS1, ATG4C, WNT10A, ARFGEF1, CREG2, ZDHHC24, RB1, CENPO,
CAMK1G, DUT, RANBP9, NLRP3, PSME4, OXR1, EPOP, DDHD2, NARF, SMTNL1, ATP6V0D1, NOC4L, CLCA4, LDLRAD4, GNL1, IFITM5, TBP, CNGA1, CDH10, EID1, TMEM14A, CADM4, NUDT3, PAK5, MYO3A,
CFAP90, DEPDC1B, FRRS1L, PIP4K2A, C16orf78, ATP2B2, H1-6, SP2, DENND4B, PPP4R2, SATB2, TANGO2, ROCK1, SPRED2, ASAP1, CHMP7, TM4SF5, SEL1L, TEN1, SCAMP5, SLC2A6, DKK3, DDX41, PPM1L, CGAS,
IRF2, KCNH7, ATP2A2, CEP57L1, FGFR1OP2, ZNF335, MYBPHL, TPGS2, DDX20, MISP, OPCML, KIAA0319, NAPSA, LRP1, PCLO, PRKCB, NGRN, SAP30BP, KLF10, NOL4, TYROBP, LYST, SYT8, GCFC2, SERINC2,
GZF1, CYRIB, KCNQ5, PDXP, TP53I13, AFG1L, METTL9, HCFC2, PRDM15, TP63, POLDIP2, TBC1D25, R3HCC1L, TECPR2, IL11RA, LRRN4, ST6GAL2, STRBP, NRN1, HS2ST1, MAPK11, LOC100129520, VTI1A, TOGARAM1, AP1S1,
FAM131B, BCL2L14, NME1, MTDH, FAM228A, SLC39A2, MIA2, C1orf56, PHF24, FYRD1, CDK2AP2, KRT80, SLC29A2, CACNG3, CWC27, KLF9, ZNF416, ADCY2, GORAB, PLCL2, TADA3, PDPK1, TMED9, CA13, DPP9,
YEATS4, TMEM74, ATXN7L3, LCN8, ADRB1, BTBD10, STAP1, BABAM2, KPNA3, VAPA, CETN2, KRT34, CHGB, TNNC1, CATSPERZ, HERPUD2, HGF, ZNF146, DPM1, BRMS1, PPFIA3, ZSWIM4, CYB561, TLR2, RXFP2,
E2F8, CYB5R4, OVOS2P, RAB6A, CAP2, ITPA, TMEM42, BMP8A, CENPB, NDFIP2, ARNT2, TRIM50, DTX4, TRMT10C, DGKI, YIPF1, ARL5C, IGSF9B, EVI5, FCAMR, BRK1, FOXRED2, ALDOA, ERCC1, TTC7A,
MYO18A, SCN2B, EVC2, DIRAS2, TICAM2, STAMBP, GINS3, GPATCH1, SSTR4, DR1, QTMAN, RBM41, PLAA, CSRP3, SCAI, KCND1, ELL2, OMD, C11orf68, LNPK, SLC37A4, SHLD2, TRAK2, STRN4, SIM1,
TMPRSS7, SIX6, CD207, KIZ, WWC1, ADRA1A, MANEA, TREML2, ZBTB25, COX17, TBC1D23, PER3, CSNK1A1, MAP1LC3A, RABGAP1L, RAB11FIP4, KCTD13, SLC10A2, ACTBL2, DMAC1, DCLRE1A, ALX4, VIPR1, SRPK1, CELSR2,
YBX2, EIF1AX, TBR1, CARNMT1, BORCS6, LIN54, ETV5, ADRA2C, TUT4, AFAP1L1, HDDC2, PIP4K2C, SLC36A1, CIT, NPLOC4, SORT1, ABCB7, CDC42SE1, PLPBP, BCOR, OPLAH, PHETA2, SREBF2, SORL1, SLC35E2B,
ARHGAP15, HIVEP1, GANC, CTU1, SCUBE1, BAP1, TRAPPC6A, TPGS1, UGT1A4, BSN, KLC3, KRT77, SLC12A6, CAMKK2

Low expression (573):
CAV1, OR4M1, GJA1, KICS2, UNC13D, CNDP1, CLVS2, AQP4, ANXA2, DTNA, LIMS1, ING5, PLCB3, EEF1D, SH2D1B, CXCL10, ZNF598, LGALS9B, SEC31B, IZUMO3, PRSS45P, GBP6, QPRT, CHPT1, STOM,
C12orf71, CALB2, STPG4, HSD17B2, APOOL, CD177, ZNF496, VWA1, ZNF474, TTLL3, CFAP141, TAS2R42, GAL, CRYBG3, CLU, OLFML1, RTEL1, CST3, SOX13, BTNL2, KNL1, AVPR2, BTG1, SSPOP, IPO13,
NR4A2, GPR108, EPAS1, STAT3, SYTL3, MMP9, CLCC1, CFAP206, APOBEC3B, KCNE4, SPARC, IL13RA1, PELI2, STK32A, PDE6B, PDE1C, IKZF1, SLC43A1, APPL2, GLUL, RGS1, NFIL3, ADH1C, SCARB1, SERPING1,
SDC4, SLC45A2, RXRB, FN1, TRPM3, ART4, PAFAH1B3, HMGCS2, COL9A3, MATN3, GFAP, PEG10, TTC24, SELENOP, PDPN, SLC35D4, HNF4A, ACADSB, CYSLTR1, VAV1, FGD5, MCM2, WEE2, APOE, VIT,
HPSE2, TMEM181, ERAP1, ZFHX3, ZNHIT6, PPP1R13B, GPR37L1, KDF1, PCSK6, LAMB2, PTRHD1, CDH5, PIGP, TXNRD2, NLRP5, GPR37, NFYC, SHH, FGFR3, AXDND1, GFI1B, CNTFR, GJD3, CUL7, COL1A2,
PBX1, MNMIP1, BTBD16, IGFBPL1, SLC2A4, TFCP2, CGRRF1, SLC67A1, TEX11, DLX2, COL9A1, BCAN, METTL18, SON, P2RY6, QKI, PRSS37, PELO, APP, IGF2, PLXNC1, ERMAP, CDH2, BLOC1S4, SHISA2,
KCNK13, CCRL2, YARS1, ARL14, MGP, TMLHE, UBE2C, CDHR1, KRT25, AIF1L, IL17B, LRRC42, SLC6A9, TMEM117, TEX12, PRELP, EMC9, TNS2, NUBPL, PCGF1, REC8, LRIG1, RBBP8, RASSF2, CLRN3,
ECEL1, AMDHD2, OSM, LMO2, SEMA3B, NECAB2, SDC2, IFT46, KIF5B, GRXCR2, SPO11, PHGDH, HEATR5A, IVD, VIL1, TRAF5, P2RY13, EPB41L5, FREM2, SLC13A3, ADAM28, ATP1A2, NPBWR1, NID2, OAZ2,
GSAP, LHX5, GALNT1, C2orf76, FGF21, POU4F3, TAS2R1, DSP, FBRS, NKAIN4, PRSS42P, BGN, CLDN10, FSHB, NGB, TMCO4, SLAMF9, MRPS28, ACSM2A, DUSP13B, NR2E3, FAM219B, GLB1L3, ZBTB20, RCL1,
ISLR, PLA2G7, COL5A2, MYLK, ALDH9A1, EPB41L4A, PLEKHF2, MSX1, TCF7L2, BICC1, LHX9, C10orf62, MLC1, ADAMTS1, GAS1, CAMK2D, CLIC6, GADD45G, SMARCA2, PLEKHG2, PLTP, UCP2, SPRY1, CDS2, SETDB2,
P3H4, CEP70, FRMD4A, DIPK1C, TBC1D4, SLC4A4, SLC6A12, IFI35, EBF3, CNPY1, KLHDC8A, CGNL1, PDGFRB, VPREB3, MAPK3, IL17RB, MAOB, ETS1, KL, PACRGL, PRLHR, DLX1, GPC6, CEP120, TACR3,
IZUMO1, ICE2, TAS2R7, ECE2, POFUT2, SLC5A3, ANKRD65, SLC31A1, CYP2E1, CRP, TSTD1, TMEM234, NR1H3, TMED4, NDUFAF2, ATP1A4, ALX1, AGFG2, PRKAB1, RPN2, ZHX2, HIGD1A, SERINC5, SLC22A8, GRIN3B,
LILRB3, SLC18A2, PLCB2, MDK, ASTL, CCDC78, AAAS, RELA, TNIP3, SOCS6, SERPINH1, MCOLN3, ITIH5, IQCF1, C22orf23, NDUFV3, UNG, CCDC83, SREBF1, CTNNA3, PTGDS, ADHFE1, TIMP3, PDK4, ANKFN1,
UBE2F, TMUB1, EXO5, TSC22D1, IRAK1, ISOC1, SNRPD2, EML6, SLC16A4, ZBTB14, DNAJB13, CD81, SLC9B2, FBLN1, SMOC1, EFEMP2, MAVS, NDUFAF8, CENPF, VIM, RHOG, TULP4, CCDC6, PAM16, IL1R1,
SFPQ, SPINK8, PLET1, PRDX6, MAP2K2, DNER, CAPZA1, SLC35D2, SNX22, EPGN, OR6S1, CACHD1, NDNF, ATP11A, MKI67, SLC6A11, ABCD4, KLHL25, SLC25A24, C20orf96, IFNAR1, A2M, CNN3, FHL1, TEK,
ACCS, CLDN18, EEIG1, HSPA14, MUSTN1, TSHB, PDIK1L, ADGRG4, TMEM236, PAPOLA, GATA2, MPP4, NUDT7, ACE, TRPC4AP, HAP1, ORMDL3, DENND5A, ASB6, SLC22A6, AP3B1, TMEM63A, SEMA4G, OSGIN1, ADI1,
HHAT, DAAM2, RAB3IL1, CLDN5, PARVG, PRDM5, GLRA3, TMEM176A, MBD5, EMG1, ISL1, NOC3L, LCN9, WNT16, CYB561A3, RLIG1, ALDH1A1, BEX3, CALML5, PDXK, CLEC12A, KATNA1, AFF4, KCNE2, BLMH,
SLC5A11, RABEP2, PAX9, GK, IRF1, CSDC2, KAT8, C1QL2, JARID2, ELMO3, MICALL2, S100A16, SLC7A5, TMEM45B, METTL22, IDH2, SFT2D2, EHD4, PHACTR2, CCNE2, SELENOV, TMEM37, SPMIP9, IKBKB, TAF13,
SLC41A3, GKAP1, RPS12, MEX3A, PAX6, HOXD10, IL7R, GTF3C2, PLLP, SHOC1, ARHGEF19, CD74, ATP1B2, PALLD, HTR2B, STAT1, SSH1, DNAH11, MED8, CCDC137, AUH, NFE2L2, HOPX, IL1R2, TLE3,
AMPD3, AMER3, FGF13, TMEM71, CHAD, SLC2A5, COL11A1, NOTCH3, RBM47, CASKIN2, ZC2HC1B, LUM, VWF, PAG1, PGM3, REX1BD, MAP3K1, DES, POLK, HLA-DQA1, NDP, MMP8, ZDHHC4, RAPGEF3, OCLN,
DNAAF2, WDR18, USP49, AP3S2, TBX22, CARNS1, ACSL3, CHST2, DNASE1L3, ZFP69, CSTB, DNM3, TAAR5, TMEM221, SLC12A7, PRUNE2, TPPP3, ID3, LAT, PROKR2, MMP28, AK8, WDR6, CDK20, COL6A6,
BARHL2, PABPC5, VTN, TSC22D4, ZKSCAN5, TNFAIP3, YWHAQ, GABRG1, SLAIN1, SCNN1G, RANBP10, MRGPRX3, MESP1, MPZL2, LRRC45, CA14, C5, MYC, IL16, DEGS2, CDC7, ELOF1, CD79A, DBI, LRRC52,
YWHAZ, LMO1, G6PC3, ELK3, TM2D3, LGR4, F3, UBL5, RNF222, EIF2AK4, TRAM2, RET, SLCO1B3, FAM76B, MORC4, DHFR, OLIG2, NID1, ZNF618, CHMP2A, OGFOD3, DDX5, PBXIP1
